Regulon: bZIP16 binding targets
Species: Arabidopsis thaliana
Database: Plant Cistrome DAP-seq (O'Malley et al. 2016)
Family: bZIP
Product: basic region/leucine zipper transcription factor 16
GEO sample: GSM1925793
Assay: DAP-seq on native, methylated leaf genomic DNA
Peaks: 1740
Target rule: peak summit from 1,000 bp upstream to 200 bp downstream of the gene start

Genes with a peak near their start (1145):
AT4G33625, AT3G52230, LSF1, AT5G02580, AT1G07030, RABG3E, AT2G39870, AT4G01865, IWS1, AT3G15250, PSBP-2, AT2G28990, AT5G67410, AT3G31910, AT3G56370, AT3G15548, AT1G55265, AT2G43120, AT5G64970, AT3G13040, Tic62, AT5G44060, Lhca6, Phox3, AT3G23700,
CYP81D4, AT1G53025, AT1G30430, AT1G74730, AT2G45910, AT1G73050, AT2G18240, GTE8, XTH9, AT1G03520, AT4G13245, AT3G06868, DHDPS2, AT5G10740, TIM10, AT2G36580, DHAR3, AT5G66810, AT3G53380, AT1G18320, CPR5, AT1G23040, AT4G32480, SRG3, ATK1,
AT5G47550, RDM1, AT1G64385, AT2G22080, AT1G54700, AT5G45740, AT3G05260, PRR5, AT1G03440, SDG11, AT3G51200, DAW1, AT3G17365, AT1G77770, AT4G30630, PSBR, AT2G45820, ABIL1, MBD7, AT5G18910, AT1G03260, AT1G15170, AT4G18815, RHD1, AT5G55508,
RABA2b, AT4G39838, NAD-ME2, AT3G18170, SNRK2.7, AT5G57610, AT1G27420, NFC5, AT3G14340, AT2G18540, AT2G36571, MEE31, AT1G47980, BAM1, AT2G03810, AT4G08330, AT5G15175, AT3G13510, bZIP, PAA2, AT3G52220, AT3G10415, CH1, AT3G61260, AT3G49140,
FD1, SDH2-3, PSBO1, AT2G48030, AT1G02670, AT5G40945, PYRB, FBA1, AT3G19035, BRG3, XERO1, AT5G02430, AT3G13670, AT5G47180, RIBA3, AT3G18950, AT4G38401, AT1G18270, AT4G05070, AT1G73390, GPX8, AT3G50380, MBD4, AT5G07090, AT1G63290,
AT3G24780, AT5G16110, AT5G67140, AT4G01883, AT4G21926, TBL19, AT5G17262, PRR3, AT4G30620, AT1G49870, EX1, RVE2, AT1G63880, COR314-TM2, AT3G13980, AT1G08890, RMA2, AT4G33980, AT2G19210, AT2G25430, BBX29, AT1G24580, AT1G44000, AT2G28200, MAN7,
RLP26, NDB3, AT1G80555, AT4G31510, AT4G10730, CDF2, AT3G01060, AT3G02400, CAO, AT2G32315, PTAC16, AT1G63860, EDL3, AT1G74450, OTLD1, MCCA, AT1G79780, TOC1, AT5G19390, CPI1, AT1G27930, AT1G20225, AT4G03010, AT4G00700, PIF4,
AT3G63070, AT2G24440, FBP, AT3G02960, AT3G53390, AT2G46300, AT3G27680, CLT1, AT1G13640, AT3G27470, ATLP-1, MPK5, AT4G10940, AT3G56350, AT3G22670, AT4G35850, AT4G39700, KICP-02, AT5G05250, AT3G14067, AT5G44860, AT3G05193, AT5G16500, AT3G51990, ABCI21,
AT1G78140, AT1G68650, AT4G24110, AT2G24550, DUF6, LBD41, AT2G36632, GSTU1, AT5G45700, AT3G62260, HON5, RIBA2, GTE7, SUC5, APS1, AT1G67785, AT1G28680, AT1G72820, PETE1, NHX3, BGLU25, EPR1, ARO2, SRF3, AT4G40011,
CLH1, SWI1, AT3G25233, AT3G18360, MRH1, AT5G55505, HGO, AT5G18320, HSA32, AT4G00695, AT5G59740, AT3G53040, AT5G04090, FUT4, TBL27, AT1G18770, SKIP1, AT5G23470, AT4G30830, AT1G21510, AT2G43240, AT2G33630, AT3G53850, AT1G79630, UVR3,
AT3G01860, AT3G12150, IMD2, AT1G52618, AT4G38950, AK-HSDH II, AT2G26380, TIL, AT5G64910, TMAC2, AT2G40120, DGAT3, APPR6, COL2, AT1G27470, AKR4C10, GAMMA-H2AX, APK2B, YSL6, AFP1, AT3G51980, AT2G34450, AT1G73120, AT5G62420, AT1G13820,
AT1G76290, ADF3, AT5G52430, AT5G50230, AT5G25240, ftsh7, SPHK1, SPHK2, AT4G14500, VAMP712, AT1G19840, GIF3, AT5G41050, CAC1, AT1G34420, AT3G56330, AT3G54500, WRKY51, AT2G36630, TDP1, AT5G66580, AT4G08580, HA3, AT1G24530, AT1G04501,
AQI, AT1G27330, AT1G53560, AT2G45720, GATA7, SDG14, AT1G16790, AT1G08170, AT2G27340, KAT2, AT5G42680, AT3G14595, CLS, SQE6, HB-7, UPL4, CALS5, PGR5-LIKE A, ATATH8, SS1, DREB2C, AT5G23890, AIR12, NAC019, THIC,
AT5G54760, AT1G71710, AT2G15695, AT3G57540, AT5G15950, AT2G01023, AT1G18773, AT1G75590, scpl20, AT1G52615, AT3G58980, AT5G10340, GI, AT3G22968, AT5G41060, SRS4, AT1G15165, NdhL, DDL, AT4G38410, AT1G01240, XTH6, AT3G48390, AT4G12432, GolS3,
AT1G73130, AT1G16290, AT5G49700, MAP18, FH6, ERF8, AT1G02660, PTF1, SK20, Lhca5, LHCB6, AT3G08890, Tic22-III, PEX11D, AT1G15140, AT3G24180, AT2G32020, H2AXA, GUT1, YLMG2, ATTPPA, AT3G15357, AAE14, AT1G52220, AT5G15120,
AT5G01260, AT2G40400, AT4G02940, AT4G37480, SFH12, AT3G57970, MT1A, AT2G42750, RABA1c, AT2G37470, AT5G66340, AT3G61930, AT1G31150, NAC069, BMY3, FLC, DGD1, YSL5, PUM18, ERD10, AT5G15948, AT5G52980, AT5G57790, RSH3, AT5G66050,
AT1G76440, AT5G46380, AT4G00840, ATOEP16-2, MDAR1, GBF2, AT3G11395, AT5G15500, AT1G61370, TBP1, AT3G54130, RAB1C, AT1G19880, BAG2, P58IPK, ADK, AT5G64980, AT1G07590, AT5G01850, AT5G10080, KIN2, FBS1, RAD23C, MAF3, CRY3,
CS26, AT1G78150, KLCR2, AT3G51360, AT1G75800, AT4G01860, AT1G15290, MPK20, AT4G38810, AT5G11090, BGLU44, AT2G44660, ATG8G, AT5G22470, U3D, TBL36, BRU6, CPK15, AT3G54760, AT4G29905, MT2B, AT4G03340, AT1G18310, FDH, NYC1,
AT4G32750, AT2G40600, AT3G13310, COR413IM1, AT5G04885, BBX27, AT3G13740, SK21, BBX28, CAP1, AT1G67792, AT4G32330, CEJ1, HEME2, AT3G24190, RLP1, AT4G16510, ABCI19, AT5G09940, AT5G63380, AT1G73920, AT1G33600, AT1G30630, AT1G44080, PRA1.A3,
AT1G80230, AT3G01572, RAB28, AT5G15180, CGLD27, TET2, AT3G59200, AT1G76450, AT5G23280, AT3G07150, AT2G37480, MPC, AT1G64470, AT1G64065, NAC086, scpl1, AT5G53050, AT3G56140, CYP71B31, AT4G19550, SQS1, BAM4, AT1G64618, AT3G29720, NAC076,
CBF2, AT5G15510, AT3G51470, AT1G73875, DAU2, GSTL3, AT3G25240, AT1G03040, ABCC13, AT3G12502, AT1G11880, GTL1, AT1G27000, TIC, AT1G19680, AT5G16375, PSB27, TRM5, ATG8E, AT4G36600, PPD1, AT1G25422, AT4G05071, HVA22B, AT5G63190,
PPa2, SS3, AT5G02960, FKF1, NAC032, IRX14, AT1G76020, AT5G25280, AT2G37240, AT5G57345, PABN1, PLPB, AT1G74448, GBSS1, RKP, AT3G56050, IBR5, HIS1-3, ABCB21, AT1G79150, AT3G06570, TBP2, AT4G16490, AT1G12570, WRKY2,
KUP3, SPD1, AT4G32105, MC4, AT1G28395, AT4G26820, AT4G38700, CXE18, PSAN, PSAE-2, PRR9, AT5G47400, ORP1C, ECA4, RPA70C, AT1G78230, ATP3, CP12-1, SKP2B, PSAH-1, BBX19, AT5G65260, CDF1, MYB105, TET3,
AT5G37710, AT5G39520, AT3G14870, CRF3, ADH1, AT5G61530, AT5G10070, AT1G78070, AT2G40350, TPPF, RPC14, AT3G03680, CAT2, AT1G52590, TRFL6, UXS3, ERD14, AT1G15180, AT1G28540, AT2G47390, STY17, AT2G08986, MIR165a, AT3G58440, AT2G01554,
PSB29, AT5G55640, PIN4, AT3G22970, PSAH2, PHO2, AT1G10090, AT1G75170, PYR4, AT1G22750, AT2G46630, AT3G15251, AT5G52960, AT2G37780, AT5G15910, ALG3, VAB1, SAG20, AT5G47380, AT3G54000, AT1G52600, iqd32, GSTU9, OTP81, AT2G29628,
AT4G20250, AT4G21310, AT5G59990, PERK14, AT2G40860, AE7, AT2G45630, TPC1, AT4G24100, MTHSC70-2, YCF37, RBCS3B, ERD9, ARA12, AT4G32760, AT4G27657, UBC16, SmD3, AT4G33550, MYB41, AT1G27480, AT5G27760, AT1G21440, GBF3, AT5G42570,
NYE1, AT2G34460, AT1G68300, SYP73, DEAR2, AT2G28730, AT3G06590, EPC1, AT1G59950, AT4G26810, AT1G11230, AT4G33560, RABA4a, ROPGEF6, AT4G09060, AT5G23535, AT1G15320, ASG1, AT5G56100, AT1G18360, AT3G27870, ERF15, AT5G02940, AT2G47710, BRG2,
SIP2, AT4G02005, HSFA3, AT2G37478, BUG22, AT5G66650, ATH13, AT5G05220, AGT2, EMB2766, SOL1, AT1G72510, CYSA, AT3G50845, AT5G17750, UMAMIT11, AT3G50690, SRF2, AT5G61190, AT4G02110, AT2G32320, AT2G13720, ABCF1, AT3G52110, AAE7,
AT4G25620, ATS3, AT1G69890, AT5G52990, ABCG1, AT2G15555, AT1G29310, BGLU43, NUDX25, AT4G14490, NAC062, AT5G64790, UNE18, AT1G75620, AT2G45840, MKK10, GH9B16, TPS7, AT2G21720, AT2G46787, AT4G31310, AT2G43390, TRFL3, AT4G38060, AT1G11480,
TROL, AT4G00040, AT5G16120, AT1G15175, BAK1, AT5G16990, AT1G62305, AT1G14345, ACR1, AT5G01881, ABF3, PIMT2, AT2G22241, AT5G17233, PSI-P, AT1G03050, AT3G20170, AT3G11560, AT2G38905, AT4G36820, PSBQA, AT1G19000, AT5G35460, AT4G17540, AT3G56320,
AT1G80550, CPA, AT2G21300, GRP2, RBL, ZFWD1, AT5G47590, AT3G27250, AT2G41710, HIT3, AT3G19340, AT1G12600, PSBTN, AT2G28940, AT4G37895, AT2G01580, AT5G45690, AT3G02390, ETP1, AT5G14500, AT5G02950, DIN10, GDPD5, AT4G37240, TKL,
DAL1, AT4G14620, AT5G61520, AT1G20230, AT1G19140, AAP7, AT5G50460, REN1, BBD1, AT1G28820, AT5G06220, AT1G12030, AT1G26665, AT5G39350, SYN2, GSTF8, GALS2, AT3G21781, CALS1, GolS2, AT1G60200, AK-HSDH I, CAMBP25, ACR8, HB17,
AT3G01570, HCA2, CYTC-2, AT5G24980, AT5G52950, AT2G17590, AT4G09750, AT2G47780, PHS1, AT5G49540, AT1G14490, PEX12, AT2G21960, ANTR2, HAI1, AAE17, AT1G04500, AT2G47720, AT1G69570, ASG4, BAM2, AT5G02090, SHL1, AT1G63420, AT1G74370,
ZKT, AT3G28430, KAI2, BOR5, TSPO, SEC22, AT1G56220, AT4G10970, BT2, KINESIN-12B, AT3G59580, LPPepsilon1, AT1G51400, AT5G65166, AT2G43480, PSAE-1, GR1, NF-YB5, AT5G65950, HCF109, ATAF1, PLP3a, ERD2, AT2G36030, AT2G38740,
AT4G25660, AT3G27025, AT1G23070, AT4G15470, AT1G28830, SAC8, EMB975, AT3G61826, AT1G21326, AT3G47160, AT4G01880, AT5G55040, AT4G18920, AT3G56580, SKIP16, AT5G27238, EXL4, AT5G55660, GH3.1, AHL18, AT3G16851, AT3G56360, PI4K GAMMA 7, AT4G13010, CIPK12,
TLP-3, AT1G27670, ETFQO, FIM1, AT3G17250, AT1G03270, WRKY35, SKIP6, AT5G24580, ZFHD1, AT5G10745, ACX2, GAPCP-1, AT3G20340, ABCG16, NPY3, AT1G33610, AT3G26935, AT2G35880, AT5G24970, AT5G18850, SGF29a, AT1G20890, AT4G36245, p24beta2,
AT5G48655, AT1G02074, AT5G43770, ckl4, AT1G10350, ASP3, AT4G29390, CID6, AT1G62181, AMY3, TZP, AT3G56600, AT1G33590, XBAT33, CCB3, UGE1, HPR, AT2G45730, ABCB28, AT5G39535, AT1G23440, AT3G49540, AT2G01422, AT4G14900, AT5G40660,
RGF6, AT3G03440, AT4G15120, LHCA4, AT3G01850, AT3G63020, AT5G59080, AT5G55950, EXLA2, AT5G46390, AT1G28530, SBPASE, ACR6, AT3G23080, AT1G21680, AAE3, AT4G09432, AT1G67700, AT1G20180, AT1G78910, NOL, AT5G51340, AT4G16630, SUC2, AT5G10190,
CSP3, AT4G26450, AT1G78995, AT1G09520, NMD3, AT1G02816, NDA1, AT5G51110, MGH3, AT2G18876, AT1G54095, AT2G46290, AT1G54200, AT5G43550, AT1G14205, UMAMIT9, AT2G33180, ENODL11, GEA6, SCPL49, AT4G14720, AT3G18362, ALIS5, STY8, PDC2,
SBE2.1, AT1G71350, AT4G24480, AT4G34840, AT5G47190, AT5G58800, RLP16, AT5G43830, VTI1B, TIN1, AT5G64850, AT3G50860, AT4G34630, CIPK16, ENODL16, AT1G18740, WRKY8, CYCB2;3, TPPH, GLYI4, ARF19, ALDH5F1, NTMC2T6.2, NF-YC9, NTL8,
LON2, TOM2A, AT5G66568, AT4G29400, AT1G68440, ABCC5, AT3G60540, AT1G75760, AT5G64780, AT4G13530, EXLA1, AT2G21040, AT3G14330, AT3G62110, AT2G20250, SD3, PCAP1, ABCF2, TOC132, CYP97B3, AT2G34620, ABCG25, LPA3, WNK6, AT1G27990,
AT3G29075, AT5G40670, PP2-A15, AT1G47970, AT1G75770, AT1G62420, scpl17, ECP63, CHY1, MIPS2, PSBP-1, GAPCP-2, CYCP2;1, AT5G65300, GDPD2, CDT1B, AT3G05460, AT3G06750, ABCF5, PDIL1-3, AT1G77370, G2484-1, MAPKKK18, AT4G31330, AT2G41090,
AT1G52325, BRXL4, SNRK2.3, AT2G39865, RBCS1A, XT2, VHP2;2, AT1G20170, MRL1, AT1G53400, NF-YA1, MEB2, AT1G54840, AT1G77810, RVE1, AT1G54850, AT1G15150, AGO1, AT1G15330, CYCT1;2, TRM6, HTB9, Cpn60beta3, AT4G01670, AT4G00085,
SMO1-2, AT3G58450, AT2G33640, AT5G54300, RPL27, AT1G19660, UNE11, HCF244, AT3G53294, AT2G31130, AT3G12320, AT5G45745, LHCB2.3, AT4G16155, AT5G43100, RAB1A, APR2, RABA2c, AT2G46520, CAB2, GLX1, AT2G27330, CNI1, AT4G14622, AT5G65120,
TAF14, AT1G75730, LDOX, MAPKKK16, AT4G18810, AT5G45790, PRN, EXPA2, AT5G45660, FMO, ZIFL2, AT2G31271, HON4, COR413-PM1, MIPS1, AT1G70480, SULTR1;2, MEF20, AT5G15190, AT2G39950, AT1G30640, AT4G37220, AT2G21030, CRR3, CaS,
AT5G18920, AT1G15830, COR27, AT1G21770, AT5G54970, ALS3, AT3G12210, AT3G15550, PDIL2-2, AT1G54310, AT1G07870, AT4G16500, AT3G18350, AT3G28590, GolS10, AT3G63480, AT1G06120, AT1G11380, AT3G07250, EMB3126
